Organism: Caenorhabditis elegans
Source: Gene Ontology annotations
Aspect: biological process
Evidence codes: IBA biological aspect of ancestor; IMP mutant phenotype

Genes annotated directly (5):
- rfgp-1 (ADP-ribosylation factor GTPase-activating protein 1): involved in, IBA
- unc-41 (Putative stoned B-like protein): involved in, IBA
- vps-34 (Phosphatidylinositol 3-kinase catalytic subunit type 3): involved in, IMP PMID:11927551
- sdpn-1 (SH3 domain-containing protein): involved in, IBA
- cup-4 (Acetylcholine receptor-like protein cup-4): involved in, IMP PMID:15936276

Further genes annotated to more specific terms (45):
abi-1, abl-1, arf-1, C15C8.4, C18F10.7, cdc-42, ced-1, ced-10, ced-12, ced-2, ced-6, ced-7, chc-1, cnt-2, gakh-1, gex-2, gex-3, gsk-3, jph-1, mca-3, mom-5, mtm-1, mtm-3, ndk-1, nekl-2,
nrf-5, pat-2, pdr-1, piki-1, rme-6, sel-2, sel-5, sphk-1, srgp-1, stim-1, swan-1, tat-1, toca-1, toca-2, uig-1, unc-112, wsp-1, wve-1, Y57G11C.22, Y92H12A.2

GO term: regulation of endocytosis
Any process that modulates the frequency, rate or extent of endocytosis.
Identifier: GO:0030100
Parent terms: is a regulation of transport; is a regulation of cellular component organization
Regulates: regulates endocytosis
Child terms with annotated genes: negative regulation of endocytosis (7); positive regulation of endocytosis (30); regulation of receptor-mediated endocytosis (18); regulation of phagocytosis (26)
